lymphocyte chemotaxis across high endothelial venule
Mus musculus, Gene Ontology annotations

The movement of a lymphocyte to cross a high endothelial venule in response to an external stimulus.

Identifier: GO:0002518
Parent terms: is a lymphocyte chemotaxis
Child terms with annotated genes: B cell chemotaxis across high endothelial venule (1)
Aspect: biological process
Evidence codes: IMP mutant phenotype; TAS traceable author statement

Genes annotated directly (2):
- Ccr7 (C-C motif chemokine receptor 7): involved in, TAS PMID:21051556
- Cxcl13 (C-X-C motif chemokine ligand 13): involved in, IMP PMID:15972452
